Organism: Mus musculus
Source: miEAA, MNDR mature

microRNAs (63):
- mmu-let-7a-5p
- mmu-let-7b-5p
- mmu-let-7c-2-3p
- mmu-let-7c-5p
- mmu-let-7d-5p
- mmu-let-7e-5p
- mmu-let-7f-5p
- mmu-miR-103-3p
- mmu-miR-107-3p
- mmu-miR-124-3p
- mmu-miR-125a-5p
- mmu-miR-125b-1-3p
- mmu-miR-128-3p
- mmu-miR-129-2-3p
- mmu-miR-132-3p
- mmu-miR-135a-5p
- mmu-miR-138-1-3p
- mmu-miR-138-5p
- mmu-miR-139-3p
- mmu-miR-146a-5p
- mmu-miR-150-5p
- mmu-miR-151-3p
- mmu-miR-155-5p
- mmu-miR-185-5p
- mmu-miR-186-5p
- mmu-miR-187-3p
- mmu-miR-188-5p
- mmu-miR-204-5p
- mmu-miR-210-3p
- mmu-miR-212-3p
- mmu-miR-222-3p
- mmu-miR-223-3p
- mmu-miR-24-3p
- mmu-miR-25-3p
- mmu-miR-26a-5p
- mmu-miR-26b-5p
- mmu-miR-27a-3p
- mmu-miR-29a-3p
- mmu-miR-30b-5p
- mmu-miR-30c-5p
- mmu-miR-30e-5p
- mmu-miR-31-5p
- mmu-miR-335-3p
- mmu-miR-342-3p
- mmu-miR-342-5p
- mmu-miR-34c-5p
- mmu-miR-369-3p
- mmu-miR-382-5p
- mmu-miR-448-3p
- mmu-miR-449a-5p
- mmu-miR-451a
- mmu-miR-488-5p
- mmu-miR-495-3p
- mmu-miR-497a-3p
- mmu-miR-497a-5p
- mmu-miR-497b
- mmu-miR-539-5p
- mmu-miR-582-3p
- mmu-miR-668-3p
- mmu-miR-677-5p
- mmu-miR-9-5p
- mmu-miR-92a-3p
- mmu-miR-98-5p

microRNA set: Hyperalgesia
